Organism: Homo sapiens
Source: Harmonizome dataset GWASdb SNP-Phenotype Associations
Set type: phenotype
Association: gene-phenotype associations by manual GWAS curation
Measurement: genetic association by data aggregation from genome-wide association and other genetic association studies

Genes (1639):
G6PC2, HLA-DRA, MTNR1B, SMOC1, TSBP1, HLA-DQB1, INS, LDAH, TOMM40, SOX7, GLIS1, PRRC2A, SORBS2, HECTD4, HLA-DQA1, LIN28B, C6orf47, NOTCH4, NEDD4L, LINC02898, ZNF695, VAV3, BAG6, HSPA1L, TAP2,
PPT2, TNXB, HLA-DQB2, VWA7, RNF5, TCF7L2, HLA-DOB, MICB, HSPA1B, MCM8, CFB, SLC44A4, WHR1, C2, MSH5, APOM, DDX39B, GCKR, BTNL2, PDE8B, TMEM150B, HPR, GLIS3, SH2B3, GGT1,
MYRF, UIMC1, CDKAL1, FADS1, SLC30A8, IL2RA, KCNQ1, SHBG, FTO, ABO, NECTIN2, ADCY5, CYP19A1, LPA, HLA-C, APOE, ARAP1, PDE10A, ZKSCAN5, GCK, MADD, IGF2BP2, C1QTNF6, DIO1, RPS26,
NRG1, TCF19, ZNF789, ZNF655, HNF1A, BRSK1, CPSF4, CRY2, HLA-B, TSHR, ACKR1, NAA25, ERBB3, ABCB11, TRIM31, ACE, ABCF1, ASIC2, INSR, LY6G6C, GPANK1, FCRL3, FGF7, SERPINE1, COBLL1,
IGF2, CNTNAP2, SLC2A2, HKDC1, CTLA4, HELQ, C6orf15, SLAMF6, ZNF483, BACH2, TLK1, CAPZB, CLEC16A, LMO7, RHBDL2, ZCWPW1, SKIC2, PVRIG, MAEA, LOC646736, FOXE1, PCDH9, TENM4, PRIM1, CREB5,
CNTN4, RORA, KIAA0825, TMEFF2, SYCP2L, PCSK1, MPDU1, LCN12, SENP3, MACROD2, PTPN2, SULT2A1, PTPRD, NCKAP5, LEPR, THADA, LOC728755, SPAG16, OPCML, ZBED8L, ATP5MF, PTCD1, CUBN, SLC9A9, PLG,
MAGI3, SGF29, DIRC3, ARHGAP22, CYP3A5, EHMT2, HLA-DQA2, BRD2, CUX2, HCP5, NFIA, GPC5, ARPC1A, ITPR3, KIRREL3, MICA, ZMAT4, AGPAT1, BACE2, LARGE1, TENM2, PEPD, MRPL33, DGKB, GPSM3,
HLA-J, NTM, PTPRT, CTSH, CDKN2B-AS1, SORL1, LOC100294145, KIF16B, ADGRD1, CTNNA2, GRIK2, PPP2R2C, PRDM11, AGER, ASH2L, ZNF827, IGF1, C8G, CSMD1, RASGRP1, PRKCE, ASTN2, PPARG, LHX3, IFIH1,
HS6ST3, FLOT1, FBXW5, CCHCR1, CTNNA3, JAZF1, PSORS1C1, C12orf43, SULF1, CELSR2, DSCAML1, FGF12, PTPN11, HCG18, RXRG, MUC22, CEP128, LIMK2, JAKMIP1, COL19A1, ABHD16A, NCALD, SKOR2, CSMD3, MYH9,
PDE6C, LOC100287329, ALK, POU5F1, MYO16, ANTXR1, ARHGAP24, MUC21, POLG, LTBP1, ATF6, WFS1, BLTP1, EXOC3L4, GSDMB, GPC6, UGT1A10, SLC16A13, GRB10, NLRP11, SVIL, PRKN, RNF39, GRIN2B, HCG9,
OASL, AFF3, TG, EFR3B, KCNMA1, MUCL3, PDGFC, FNDC4, DPYSL5, SYNE3, ADGB, CACNA2D1, BNC2, TRAPPC9, KALRN, DNER, PLXDC2, SKAP2, ATXN2, CARD9, AKT3, PSORS1C3, ARHGEF7, SLC14A2, GABRA4,
THSD4, SPOCK1, MCM7, SIRPG, HNF1B, CLSTN2, RBFOX1, ENOX1, GABRB3, COL1A2, ERBB4, AP3S2, TRIM4, CD69, APBB1IP, TAP1, SUGCT, NR3C2, HPSE2, RNF185, PTPRM, PRKD2, SNX29, GALNT18, CDC123,
ZNF804B, PDE3A, TRPM3, POLR1H, LRP1B, MAP3K15, CACNA1C, LY6G5B, DNAH8, KCNJ11, ELMO1, SFI1, HMG20A, PRDM5, CEP43, SGCZ, LOC157273, LOC339529, PDE4B, PDZD2, UNC5C, CHN2, LCNL1, YKT6, RYR2,
PSMB8, TYK2, TDRD3, CCDC85A, MEG3, DLGAP2, ZBTB16, TGFBR3, SLC24A3, PDE1C, TRIM40, KDM2B, PPM1H, FADS2, MARCHF1, CRX, HTR4, SETBP1, MOG, CCDC33, LY6G6E, SDK2, NOSTRIN, BMAL1, PRC1,
ZFAND3, GPSM1, NTN1, SORBS1, WWOX, PVT1, NRXN3, MAST4, SLIT3, HNF4A, HCG23, TMED7-TICAM2, ZBTB20, ADGRL3, PDLIM5, SH3BP4, UNC13C, PPP1R18, PLXNA4, FOXN3, MAN2A1, IZUMO1, KIF26B, RIMS2, DAB1,
TTC41P, SLC13A1, PSORS1C2, PRR16, PTGDS, RYR3, SYN3, CHST11, CDH4, LEPROT, PRKCA, SH3RF2, IQCH, UBE2E2, AGAP1, NRG3, EXO1, GALNT17, TTC39B, MYO3B, PILRB, SV2B, MYOCD, CD226, TP53INP1,
HTR7, TMEM132D, WWC1, CNTN5, KDM4C, FSTL4, SUCLG2, CNTNAP4, NEBL, CLU, CTNND2, RAB6B, ABCA4, PPP1R37, NAV2, RPS6KA2, TMEM135, LPAR3, VARS2, KIAA1217, LMO1, SEMA5A, ABCA2, CCNQ, UBASH3A,
STEAP1B, IQSEC1, GRIN3A, PBX1, RGS7, VEPH1, ABI3BP, SLC12A9, TNKS2, FLVCR1, SMARCA2, BCAS3, TH, TRIP6, PRLR, CDH13, USH2A, C11orf65, SRR, ABCC4, MALRD1, PTPRG, GRAMD1B, PFKP, SGIP1,
MYO18A, IQSEC3, NPSR1, RPSAP52, BCO2, MINDY2, SLC22A3, KCNJ6, AGBL1, CHL1, KCNQ3, ARHGAP42, PHACTR2, TEAD1, DLG2, MYO5B, COL4A2, STAC, SNAP47, TBC1D14, SYNPO, IL12RB1, CRTC1, CAPSL, KLHL29,
BCL2, EFCAB8, ATP2B2, COL4A1, KIF11, GRK5, ROR1, CNTN6, SLIT2, HLA-DPA1, BMPR1B, MRPS35, MMP16, FRAS1, GAB2, GAB3, FGF21, LAMA1, STXBP4, ISM1, ST3GAL1, N4BP2, ANO2, HCG26, VGLL4,
ROBO2, IL18, ADAMTS9-AS2, DNAJC27, REEP3, ANK1, BEGAIN, TRIM66, LPP, RBM47, GAP43, OSBPL3, CERS6, MCTP1, CPNE4, FCRL1, MTUS2, SMYD3, TVP23C-CDRT4, ADAMTS12, UBE2D3, PPP6R3, CDH23, ABCA13, ATP10A,
APOLD1, BBOX1, ZNF536, FBXL7, CCN4, CALN1, SLC26A9, HDAC4, CEP89, PCDH15, ITGA8, ESRRG, PHLPP1, ACOXL, NEGR1, NPAS3, COBL, DPF3, ZNF385B, RAB3GAP1, KCNK16, SGCG, RBM6, SNTG1, IL10,
ANKS1A, HYDIN, PACRG, SLC9B1, KCNJ15, LPAL2, DLC1, MICOS10, PSKH1, LY6G5C, GPR39, MCTP2, NRXN1, ARPP21, XPNPEP3, ADARB2, INPP4B, ITGA9, RPP30, SH3BGR, SLC4A4, COL5A1, NPRL3, OR2L13, GABRR2,
METAP1D, ERG, FMN1, CHST8, NETO1, SV2C, ST6GAL1, LINC02908, KLHDC8B, SDHAF4, TXNRD1, CAMK4, MAML3, DNAH11, CAMK1D, DCC, RBMS3, ENPP6, GRM7, MRE11, NPDC1, TASP1, CNGB1, VTI1A, NDST4,
MARCHF11, APOC4, SCN7A, ALMS1, SAMD3, RIMS1, ANKRD26, SEZ6L, DUSP16, TAFA4, PRUNE2, NOTCH2, GYS1, VPS26A, RBMS1, MAPRE2, LTA, CYP2C8, WHRN, TMEM45B, FOCAD, DCBLD1, PPIL6, ARHGEF10, MCUB,
DYNC2LI1, LST1, ADCY8, ENTPD2, PDE11A, DKK2, LPCAT2, CLEC2D, NUSAP1, KDM3B, GRIN2A, TIMP3, CNTN1, SPMIP2, NCSTN, LINC00578, AMPH, VMP1, RPTOR, SCNN1G, PHF21A, SRRT, SNX10, RAC2, RNF212,
TBCA, SNORD48, RIN2, DPEP2, SLC36A4, TAFA1, TNF, HLA-DPB1, NID1, SH3BP5, ERCC5, MMS22L, KPNA3, BLTP3A, IL1R2, ERC2, SCUBE2, EEFSEC, PRKCQ, VWF, PKD1L2, SEMA3A, COL26A1, SCRN1, CPEB3,
LOC349160, SYNDIG1, GRHL2, ATM, CFAP44, SLC9B2, USP53, GDAP1L1, NUCKS1, ZKSCAN8P1, SYN2, OLFM2, BANP, AHI1-DT, WRN, NELFE, NPAT, THBS4, MGLL, PNP, CNTLN, CCDC102B, BCL3, ADGRA2, RREB1,
ECE2, UCHL3, MYSM1, CMIP, GCC1, UVSSA, ARHGAP15, HLTF, PCNX2, PGM1, TBC1D4, ITGA1, SLA, DNAH2, JAZF1-AS1, AKAP6, FYB2, IL2, C3orf85, SAP30L, TLE4, DARS2, ZSWIM3, PDZRN3, BEST3,
CAMTA1, HPS4, PRIM2, ZFP36L1, TMEM163, CALM2, GLDN, CEP112, SASH1, PLA2G4C, BST1, TNNI3, SPARC, C12orf60, SCN2B, SSU72, TNFRSF11A, IDE, CDC5L, AQP4-AS1, ADCY2, FAT3, AHI1, PRRX1, TACR3,
RNASET2, MAML2, RFK, PRKAG2, MTMR10, ELOVL2, MAP3K1, TEX12, NALF1, DHRS11, BORCS8-MEF2B, SYT1, NR1I3, GCNT1, MS4A6A, MGAT1, SHISA9, BTG1, NCKAP1L, SHQ1, DDC, SRGAP1, CD5L, ROR2, RARRES1,
CENPW, LOC100506532, CACHD1, TRAF3IP2-AS1, NR6A1, SLC22A23, SYNRG, RHOU, B3GALNT1, FLJ32955, RNF10, GAS2, SLC12A2, GPR83, YAP1, FOXK1, ETS1, HRH4, SORCS2, GABRG3, PDE8A, SPATA16, MORC1, PRMT8, RAB3IL1,
ZNF512, TOMM7, CORO2A, RETN, PALM2AKAP2, ADAD1, DYNC1H1, PPARD, SNRPN, CARS1, CD2BP2, EXD3, NUPR1, MGST3, FHIT, PLXNA2, TNS4, TBC1D10B, USP3, HDAC9, AKR1E2, KLHL42, LOC100506023, OSCP1, TMEM196,
DPP4, SLCO3A1, COMMD6, SCARB2, CCBE1, ABCA1, ADRA1D, TFIP11, HAO1, TRPM1, CACNG2, CLPTM1L, NTMT1, LOC100505718, PTH1R, BPI, TVP23B, CCNJL, PTGFRN, CREG2, ZNF615, CASR, PCSK2, ZFHX4, TNRC6A,
ACHE, SYK, PTCHD3, CCDC102A, TCERG1L, PIWIL4, SHROOM2, OPRM1, EP400, LDLRAD3, SPATA31H1, SPECC1, ADGRV1, FST, TNRC6B, POGLUT3, FCRL2, MAP7, LINC00486, ASAP1, MAGI2, TNNI3K, EYA4, TMC7, RNF44,
LAMA2, MAGI1, CLPTM1, LOC100288798, GNLY, NRIP1, LINC02389, CLIP4, ARGFX, CFDP1, ZFAT, LOC388813, LRRTM4, CACNG3, RECQL5, SRP68, ZNRF1, XXYLT1, SRPRB, PARD3B, VPS13A, HACE1, PEX5L, HIGD1C, ANKH,
SLC44A3, CR2, NKX2-1, ARMC9, MOXD1, TMPO, SAMD12, HIVEP3, USP12, CETP, NMNAT2, PRR11, ZNF239, RGS17, CD58, CPVL, ZFPM1, IDI2-AS1, STK32C, PIEZO2, CYP4B1, IL7R, CHUK, CR1, ABCC8,
PER3, OTULINL, ABHD17C, SULT1A2, NOX5, DOCK5, STUM, ALCAM, ICA1, DNAJC21, PLS1, ACP7, SULT4A1, LPIN2, MTF1, PRR22, MPHOSPH6, RPL6, PREX2, PRR14L, MGAT5, TRAFD1, CCDC92, RSPO3, NUDT8,
HCG22, SUPV3L1, ZFAND6, DSG3, KIAA1671, MSRB3, AKAP11, ZNF608, VAV2, FOXP1, IFT38, TSPAN5, FKBP5, MAPK14, BANK1, FAN1, LRMDA, DDX20, CCDC175, GRIK4, VCAN, TMEM108, KRT74, ALX4, IPPK,
ADRA1A, ABCA8, STON2, SLC35F2, CSE1L, GLRA3, DAPP1, PICALM, HEPACAM, MED27, LOC100506999, TSHZ2, LOC100507205, DOK6, LSM14A, SLC2A5, PRKG2, DUSP14, IL1RAP, NUDT21, TNFRSF1B, COL13A1, KCNAB1, RAPGEF1, CCDC6,
AMZ1, SAMD5, EXT2, CDH12, EYA2, PDE4A, IGF2R, SLIT1, FHOD3, CTSB, QSOX1, BAALC, LMX1B, ARHGAP26, GNB3, RFTN1, USP5, ZNF8, OXR1, CYP2R1, MAN1A1, INPP5B, LINC00477, LRP11, ABCA7,
SRBD1, HNRNPAB, DSG4, CALD1, CAMK2D, CGNL1, ST6GAL2, VAX1, CFAP53, MMP26, LHFPL6, ATP9B, ZNF451, CD6, AQP9, PEAK1, CHODL, PTGES, TMEM209, GABRE, COX7B2, EMSY, STAT4, NTN4, HORMAD2,
ZNF664, TEX41, TPI1, TBC1D31, SPEN-AS1, ALS2, ME3, HLA-DRB1, TBL1X, ARFGEF2, COQ7, SLC16A9, HECTD3, COL4A3, SANBR, MAP3K11, GRIK1, SLC12A3, ATRNL1, TMEM260, ANKS1B, MANBA, PTEN, PGPEP1L, GULP1,
PDE5A, CLECL1, RAB20, LOC399715, ADAM10, TBCD, SYT14, NKAIN3, LHX6, KIF17, RNF34, ST6GALNAC3, INKA2, APLF, TRPC1, PCNX1, EMBP1, TLE2, CDHR3, ADAMTSL1, AFAP1, PDXDC1, VKORC1L1, ZNF626, TIAM1,
EYS, IDI1, IFNGR1, ADAM12, SHISAL2A, PANX1, MPRIP, PYY, RETREG1, ATP8A1, BEND3, DTHD1, THSD7A, NAALADL2, SLC38A7, ATXN7, BCL11A, CYP4A11, LAMC2, ELMOD3, TMED3, EPHA4, FER, IQCJ, USP45,
AP4B1, STT3A, ZNF365, SLC35F1, PRDM10, SH3YL1, MUM1, PAX9, LOC100506944, TINAG, ZNF343, CFH, UBE3C, THRB, TTC23L, NXPH1, LRRC23, DAPK1, LACTB, ZDHHC17, DPP10, LDLR, KNSTRN, NUTF2, CFAP221,
LY96, SLC12A8, DYNC2H1, DIPK1B, LOC643542, DDOST, MAP3K20, LOC646730, TIPRL, C8orf34, MTUS1, SLCO1B1, SARDH, COL18A1, PIGL, PODXL, APOB, PRKG1, CADPS, HAPLN1, PARD3, PRAG1, CAV2, GPM6A, KLK14,
SRPK2, CFAP61, CTSA, ANKRD50, TSNARE1, FRMD4B, SAA2, PLEKHA2, RNF8, IQGAP2, SLC20A2, SLC8A1, SPEN, ZNF350, ANK2, PRCP, TBX10, IL34, EHD3, LIPC, LDLRAD4, LY86-AS1, KCNK17, TTC39A, NOX4,
KCNN2, TSHZ1, EPHA3, SRL, DCDC2, UGT1A6, ZNF71, CORO1C, P4HA2, SLC25A26, GNG2, NPHP3-AS1, GPR20, FLI1, GRM4, VAV1, MICU3, RNLS, RTL1, GLIPR1, DSCAM, SYNPR, KLHL1, NAV3, LEMD3,
DNM3, ZBTB38, BCKDHB, ESPL1, AJAP1, GPATCH1, REXO6P, DNAH9, COX4I1, MAP3K13, CBFA2T3, PUS10, GRID1, DMD, ATP6V0A4, ALPP, FGD3, THOC5, PINK1, DAZAP1, EML6, PLEKHG7, ACER2, TSPAN15, XYLT1,
TFDP1, VSIG10, STRBP, WDR93, XIRP2, CYRIB, HS2ST1, BMERB1, ING3, FUT2, CDHR5, TTC38, ZNF836, ENO4, IQGAP3, RANBP3, NAV1, C7, WDPCP, NLGN1, HRH1, ODF1, PLOD2, ERO1A, FITM2,
SEMA6D, VPS13C, ZNRF3, TMC1, MS4A14, LEKR1, NFIC, DRC8, PARP4, CD28, SLC6A20, KCNN3, GP6, CEP135, DNAI3, KIN, ADAMTS9, SMS, MITF, TNFRSF21, LRRC41, TULP4, IKBKB, MIDN, TUBGCP6,
SYNE1, GTF2F1, WLS, SNTB1, SMAD7, TMPRSS15, CPPED1, ANKRD53, ZDHHC21, LOC100507501, PIK3R5, GTPBP4, FKTN, CCDC60, CDH17, CNGB3, PRDM2, PGBD5, DNAH7, TMEM170A, TFAP2B, SEC16A, GPHN, MEGF10, MIR100HG,
OTUD7A, KRR1, AFAP1L1, B4GALT6, PLCB4, CRYBA4, RGS6, C8B, UBE2G1, GRIA3, SLC25A21, TTC13, RNF149, MIR31HG, FBXW7, GNAO1, ADA2, PHF21B, EXOC2, KCTD19, PLEKHG4, BIN1, BASP1-AS1, LNPK, PLA2R1,
CACNA2D4, RPL3L, DHRS12, UBASH3B, DDX52, DYSF, KCNA2, ACACB, MAP3K5, PLB1, IDI2, MRPL1, HTR5A, IGF2BP3, AHNAK, GSG1L, SLC6A6, GSPT1, RBP4, PGLYRP4, PPFIA2, C4orf50, REV3L, JKAMP, MREG,
SDK1, SLCO2B1, ARMC2, SGSM1, NKAIN2, RBM18, RUNX2, WDFY4, LOC100505498, BUD13, GJA9-MYCBP, DOCK8, HS3ST2, LOC100506869, SERPINF2, NOL4, RELCH, LUZP2, SGK1, TTLL6, SPATS1, IFNAR1, TSLIG3C, DYNC1I1, MAD1L1,
IPCEF1, TRIM15, TMEM120B, CLUL1, LVRN, ZDHHC19, TBC1D15, TMEM63C, TFRC, EFR3A, KANSL1, PDSS1, LRRC36, PDGFB, LRCH1, RTKN2, VWA8, ABTB2, PAX2, SLC12A1, TNIP1, MED11, GALNT2, FXYD1, GABRG1,
LOC645513, EGFR, LOC440704, EDIL3, CDYL2, ITGB8, DENND1A, SACK1H, JAK1, MSH6, TBC1D1, CASP8, ALKBH8, YRDC, CASC15, ZNF202, RNF17, VTCN1, ADGRA3, SIK3, DNAJC25, SNHG28, CYP2U1, CENPL, NCOR1,
LARP1B, ENPP5, SLC25A37, EPHB1, TSPO, ARPIN-AP3S2, PLIN3, HPF1, LOC284661, CLDN2, TSPAN8, ZMYM5, ZNF335, ZNF622, LRP5, L3HYPDH, PVR, NOD1, TTC12, SLC4A5, ITGB3, DEF8, SLC15A1, IGF2BP1, SGSM2,
MRPS33, CDH20, CFAP54, TMF1, PDE7B, AUTS2, URI1, CNBD1, LOC400682, EDN3, MGAT4C, PBLD, COL23A1, CPAMD8, CELF2, TTC19, PPFIBP2, ZBTB41, LMCD1, IL15, PAX4, RALGAPA2, EFTUD2, SPNS3, PRTG,
FABP2, ATP8A2, EFNA5, MEIS1, SPTB, COMMD10, MOB3A, PELI1, GRIP2, NUP214, DAAM1, PLCG2, PADI2, DEMA1, CA10, WIPI1, ARHGAP8, SAGE1, CCR3, GPATCH2, C5orf63, C9orf72, FAM107A, SMG6, L3MBTL4,
LAMB1, MIRLET7BHG, GDNF, TNNT3, SF3A2, PYHIN1, FSTL5, PIGN, DTD1, FAM204A, EPB41L2, PRAMEF12, PTDSS1, BNIP3, MTHFSD, TBC1D5, GALNTL6, NCOA1, ESF1, MAP3K4, TTLL11, FAM20A, CA5A, L3MBTL3, ANKRD40CL,
CASP4, ERV3-1, SLCO6A1, DCDC2C, ERICH1, SCLY, OSTF1, CABLES1, KDM3A, LHPP, LOC100289495, ADAMTS16, CDH5, PPP1R14A, MLKL, PEX7, NDUFS1, SYT17, RTF2, FRMPD2, USP24, CDA, IQGAP1, SLC14A1, ENTREP2,
MRPS18A, BMP6, B4GALNT3, WFDC1, SPIRE1, MLIP, ANP32CP, TRMT10A, GBF1, QTGAL, TSPAN18, ARGLU1-DT, CXCR6, FGD5, C1S, DSG1, C12orf57, ATRN, TMTC1, TMEM45A, DHRS3, LILRB4, MAN1C1, MSI2, SRGAP3,
TRRAP, XPO1, MBP, RRAS2, AGBL4, P2RY2, PTPN5, FRMD7, PSD3, GLP2R, ESPNP, ZBP1, FA2H, ADAM30, C1QA, LOC643770, SELE, GNA14, VSX2, SLC1A1, MROH8, USP34, LIN52, EPHA5, GRM5,
CCDC146, SLC25A43, LCP2, WDR86, POU6F2, CERS3, PIK3C2A, PTGR3, CEMIP, STON1-GTF2A1L, FBXO32, SEC16B, PLEKHG3, VAT1L

Set: abnormality of the endocrine system
Link: http://jjwanglab.org/gwasdb/gwasdb2/gwasdb2/go_trait/HP:0000818
